RNF169 (Homo sapiens): relations recorded in curated interaction databases

RNF169 interacts with ALDH16A1 (BioGRID) [PMID 35831314]; APEX1 (BioGRID) [PMID 34079125]; ARHGEF19 (IntAct/BioGRID) [PMID 32203420]; ASF1A (BioGRID) [PMID 34079125]; BEND3 (IntAct) [PMID 21252943]; BRCA1 (IntAct/BioGRID) [PMID 25184681, 29656893]; BRD4 (BioGRID) [PMID 32416067]; C1QBP (BioGRID) [PMID 28325877]; CAPZA1 (BioGRID) [PMID 28325877]; CAPZB (BioGRID) [PMID 28325877]; CBX3 (BioGRID) [PMID 34079125]; CDC14B (IntAct/BioGRID) [PMID 27880917]; CENPA (BioGRID) [PMID 34079125]; CEP70 (IntAct/BioGRID) [PMID 32296183]; CHAMP1 (IntAct) [PMID 21252943]; COIL (BioGRID) [PMID 34079125]; CTPS1 (IntAct) [PMID 21252943]; CUL3 (BioGRID) [PMID 35563538]; CWC22 (IntAct) [PMID 21252943]; DCAF7 (IntAct/BioGRID) [PMID 28325877, 28514442, 30979931, 33961781]; DDB1 (BioGRID) [PMID 28325877]; DHX15 (IntAct) [PMID 21252943]; DYRK1A (IntAct/BioGRID) [PMID 23602568, 26949739, 28325877, 30104380, 30773093, 30979931 and 2 more]; DYRK1B (IntAct/BioGRID) [PMID 23602568, 28325877, 32707033]; ECPAS (IntAct) [PMID 21252943].
RNF169 interacts with ESR1 (IntAct/BioGRID) [PMID 31527615]; ESR2 (BioGRID) [PMID 29509190]; FARSA (BioGRID) [PMID 35831314]; FBXO38 (BioGRID) [PMID 30804394]; FNTA (IntAct/BioGRID) [PMID 24981860]; GATAD2B (IntAct) [PMID 21252943]; GOLGA2 (IntAct/BioGRID) [PMID 32296183]; H2AC18 (BioGRID) [PMID 28406400]; H2AC19 (BioGRID) [PMID 28406400]; H2AC20 (BioGRID) [PMID 22742833]; H2AC4 (BioGRID) [PMID 33022275]; H2AC8 (BioGRID) [PMID 33022275]; H2AZ1 (BioGRID) [PMID 28506460]; H2BC10 (IntAct/BioGRID) [PMID 25281560, 34079125]; H2BC21 (BioGRID) [PMID 22742833]; H2BC4 (IntAct/BioGRID) [PMID 25281560, 34079125]; H2BC6 (IntAct/BioGRID) [PMID 25281560, 34079125]; H2BC7 (IntAct/BioGRID) [PMID 25281560, 34079125]; H2BC8 (IntAct/BioGRID) [PMID 25281560, 34079125]; H3-3A (BioGRID) [PMID 36089195]; H3-3B (BioGRID) [PMID 36089195]; H3C1 (IntAct/BioGRID) [PMID 25281560, 36089195]; H3C10 (IntAct/BioGRID) [PMID 25281560, 36089195]; H3C11 (IntAct/BioGRID) [PMID 25281560, 36089195]; H3C12 (IntAct/BioGRID) [PMID 25281560, 36089195].
RNF169 interacts with H3C2 (IntAct/BioGRID) [PMID 25281560, 36089195]; H3C3 (IntAct/BioGRID) [PMID 25281560, 36089195]; H3C4 (IntAct/BioGRID) [PMID 25281560, 36089195]; H3C6 (IntAct/BioGRID) [PMID 25281560, 36089195]; H3C7 (IntAct/BioGRID) [PMID 25281560, 36089195]; H3C8 (IntAct/BioGRID) [PMID 25281560, 36089195]; H4C1 (BioGRID) [PMID 30804502]; H4C11 (BioGRID) [PMID 30804502]; H4C12 (BioGRID) [PMID 30804502]; H4C13 (BioGRID) [PMID 30804502]; H4C14 (BioGRID) [PMID 30804502]; H4C15 (BioGRID) [PMID 30804502]; H4C16 (BioGRID) [PMID 30804502]; H4C2 (BioGRID) [PMID 30804502]; H4C3 (BioGRID) [PMID 30804502]; H4C4 (BioGRID) [PMID 30804502]; H4C5 (BioGRID) [PMID 30804502]; H4C6 (BioGRID) [PMID 30804502]; H4C8 (BioGRID) [PMID 30804502]; H4C9 (BioGRID) [PMID 30804502]; HMGA1 (BioGRID) [PMID 35271311]; HNRNPU (BioGRID) [PMID 28325877]; HNRNPUL2 (IntAct) [PMID 21252943]; HOOK2 (IntAct/BioGRID) [PMID 32296183]; HSF2BP (IntAct/BioGRID) [PMID 32296183].
RNF169 interacts with HTRA4 (IntAct/BioGRID) [PMID 31470122]; IL16 (IntAct/BioGRID) [PMID 28514442, 33961781]; INTS12 (IntAct) [PMID 21252943]; IRF2BPL (IntAct) [PMID 21252943]; KIFC1 (IntAct) [PMID 21252943]; KLHDC2 (IntAct/BioGRID) [PMID 28514442, 33961781]; LBR (IntAct) [PMID 21252943]; LMNB1 (BioGRID) [PMID 34079125]; MCM4 (IntAct) [PMID 21252943]; MDC1 (IntAct/BioGRID) [PMID 29656893]; MRE11 (BioGRID) [PMID 30104380]; MTHFD1 (IntAct) [PMID 21252943]; MYC (BioGRID) [PMID 30415952, 36424410]; NBN (BioGRID) [PMID 30104380]; NUCKS1 (BioGRID) [PMID 35271311]; NUP50 (BioGRID) [PMID 34079125]; PARP1 (BioGRID) [PMID 34079125]; PIBF1 (BioGRID) [PMID 32296183]; PLAA (IntAct) [PMID 21252943]; PLOD1 (IntAct) [PMID 21252943]; PML (BioGRID) [PMID 34795231]; POLR1G (BioGRID) [PMID 34079125]; POLR3D (IntAct) [PMID 21252943]; PPP1CC (BioGRID) [PMID 30344098]; PRNP (BioGRID) [PMID 36543142].
RNF169 interacts with PRPF6 (IntAct) [PMID 21252943]; PWP2 (IntAct) [PMID 21252943]; QSER1 (BioGRID) [PMID 35831314]; RAD50 (BioGRID) [PMID 30104380]; RC3H1 (BioGRID) [PMID 35831314]; RNF168 (IntAct) [PMID 21252943]; RNF4 (IntAct) [PMID 21252943]; RPS3 (BioGRID) [PMID 28325877]; S100A2 (BioGRID) [PMID 33961781]; SIN3A (IntAct) [PMID 21252943]; SLC3A2 (IntAct) [PMID 21252943]; SLC7A6 (BioGRID) [PMID 35271311]; SLX4 (BioGRID) [PMID 37071664]; SSRP1 (IntAct) [PMID 21252943]; SUMO1 (IntAct) [PMID 21252943]; TIPARP (BioGRID) [PMID 35439318]; TP53BP1 (IntAct/BioGRID) [PMID 29656893]; TRAPPC2L (BioGRID) [PMID 35831314]; TRIM37 (BioGRID) [PMID 32908313]; TSR1 (IntAct) [PMID 21252943]; TUBB4B (BioGRID) [PMID 28325877]; UBA2 (IntAct) [PMID 21252943]; UBC (BioGRID) [PMID 22733822, 22742833, 28406400, 30773093, 31699778]; UBE2E1 (BioGRID) [PMID 22492721]; USP7 (IntAct/BioGRID) [PMID 26496610, 28325877, 30773093].
RNF169 interacts with ZBTB33 (IntAct) [PMID 21252943]; ZC3H11A (IntAct) [PMID 21252943]; ZNF330 (BioGRID) [PMID 34079125]; ZNHIT6 (IntAct) [PMID 21252943].